# axon target recognition

Organism: Xenopus tropicalis
Source: Gene Ontology annotations
Aspect: biological process
Evidence codes: ISS sequence or structural similarity

The process in which an axon recognizes and binds to a set of cells with which it may form stable connections.

Genes annotated directly (1):
- foxb1 (forkhead box B1): acts upstream of or within, ISS

Identifier: GO:0007412
Parent terms: is a cell communication; part of axonogenesis
